Relations of Homo sapiens NKAPP1 in curated interaction databases, through Pathway Commons

NKAPP1 interacts with UFL1 (BioGRID) [PMID 32807901].